tRNA pseudouridine(32) synthase activity
Escherichia coli K-12, Gene Ontology annotations

Catalysis of the reaction: uridine(32) in tRNA = pseudouridine(32) in tRNA.

Identifier: GO:0160151
Parent terms: is a tRNA pseudouridine synthase activity
Aspect: molecular function
Evidence codes: EXP inferred from experiment; IEA electronic annotation

Genes annotated directly (1):
- rluA (23S rRNA pseudouridine(746) and tRNA pseudouridine(32) synthase): enables, EXP PMID:7493321; IEA
